Organism: Homo sapiens
Source: Enrichr library DisGeNET
Set type: genes associated with a disease
Resource: https://www.disgenet.org

Genes (168):
MICU1, SGCE, ADORA2A, PEX13, HPRT1, STXBP1, MCCC1, HTR2A, ARC, POLG, TRAPPC11, GLUD1, FOXG1, HTR2C, CNR1, GNAL, LAMC2, COL6A3, PEX26, PDGFRB, PEX11B, PEX6, SLC18A2, FOLR1, PLPBP,
FMR1, MT-TS2, PEX3, YWHAE, MT-TS1, SLC2A3, FGF14, ATXN3, GAP43, MT-TQ, PARK16, PEX10, PANK2, HTRA2, ACHE, PEX14, NKX2-1, CYP1A2, HTT, SLC6A5, TET2, ATXN7, ATP7B, SLC13A5, NIF3L1,
XK, SLC2A1, FOSB, ALDH7A1, ITPR1, CYP2D6, MTTP, LGI1, SOD1, SNCA, ASIC4, SLC46A1, PEX16, GOPC, IGFALS, IREB2, PDC, MT-TK, NR4A2, MT-TH, PDE8B, ZNHIT3, CP, PRRT2, PNKD,
PPP1R1B, KIF1A, ZC4H2, STOM, RGS2, FTL, PEX19, NQO1, HSD17B10, GABBR2, NRG1, TSEN34, SIRT3, PDYN, PINK1, PRKD1, THAP1, ARX, SCN8A, MT-TF, HNMT, LINGO1, DRD3, MT-TL1, SLC6A3,
UNC13A, LRRK2, FOXP2, PRH1, ATL1, MCCC2, TWNK, MT-TP, ATP1A2, PRH2, EFNB3, MYO5A, FLVCR1, DRD1, MAPT, SLC12A2, GRIN2B, MT-ND5, GRIN1, BCAP31, TTBK2, KCNQ2, SIL1, CDKL5, SF3B1,
PEX12, SCN1A, ATP1A3, CSF2, OCLN, GOSR2, SPAST, JPH3, KCNMA1, DRD2, ABCB7, C9orf72, OGDH, ALS2, CACNA1A, PAFAH1B1, RAD51, CARS2, AFP, LBX1, PEX5, UTS2, SMS, TOR1A, KCNA1,
ADCY5, ATG5, ETM2, PEX1, TELO2, GBA1, RAB39B, GCH1, TSEN2, CRH, OPRM1, MECP2, GNAO1, NTNG1, PDE10A, TSEN54, PAX6, PEX2

Set: Movement Disorders
